microRNA set: LRBA
Species: Homo sapiens
Database: miEAA, NPInter mature

microRNAs (4):
- hsa-miR-1229-3p
- hsa-miR-615-3p
- hsa-miR-769-3p
- hsa-miR-93-3p
